GO term: zinc ion transmembrane transport
Species: Candida dubliniensis CD36
Database: Gene Ontology annotations
Description: A process in which a zinc II ion is transported from one side of a membrane to the other by means of some agent such as a transporter or pore.
Identifier: GO:0071577
Synonyms: zinc II ion transmembrane transport; zinc ion membrane transport; zinc transmembrane transport
Parent terms: is a zinc ion transport; is a monoatomic cation transmembrane transport
Child terms with annotated genes: zinc ion import into organelle (2)
Aspect: biological process
Evidence codes: IEA electronic annotation

Genes annotated directly (1):
- ZRT2 (low-affinity Zn(2+) transporter): acts upstream of or within, IEA

Further genes annotated to more specific terms (2):
- CD36_16990 (Zn(2+) transporter)
- CD36_46230 (metal cation transporter)
